paget's disease of bone
Homo sapiens, Harmonizome dataset GWASdb SNP-Disease Associations

A bone formation disease that has_material_basis_in hyperactive osteoclast which results_in abnormal osteoblast bone formation located_in skull, located_in pelvis, located_in vertebral column, located_in set of limbs. (Human Disease Ontology, DOID_5408)

Link: http://jjwanglab.org/gwasdb/gwasdb2/gwasdb2/go_trait/DOID:5408
Set type: disease
Association: gene-disease associations by manual GWAS curation
Measurement: genetic association by data aggregation from genome-wide association and other genetic association studies

Genes (33):
- OPTN (optineurin)
- DCSTAMP (dendrocyte expressed seven transmembrane protein)
- PML (PML nuclear body scaffold)
- RIN3 (Ras and Rab interactor 3)
- NUP205 (nucleoporin 205)
- PIGN (phosphatidylinositol glycan anchor biosynthesis class N)
- SLC25A43 (solute carrier family 25 member 43)
- UBXN4 (UBX domain protein 4)
- LOC339862
- PRL (prolactin)
- SHISA9 (shisa family member 9)
- ZRANB3 (zinc finger RANBP2-type containing 3)
- R3HDM1 (R3H domain containing 1)
- LCT (lactase)
- HPSE2 (heparanase 2 (inactive))
- RAB3GAP1 (RAB3 GTPase activating protein catalytic subunit 1)
- DGKQ (diacylglycerol kinase theta)
- ABI3BP (ABI family member 3 binding protein)
- PRKN (parkin RBR E3 ubiquitin protein ligase)
- TLR1 (toll like receptor 1)
- CAMK1D (calcium/calmodulin dependent protein kinase ID)
- MSH2 (mutS homolog 2)
- DARS1 (aspartyl-tRNA synthetase 1)
- RANBP17 (RAN binding protein 17)
- CCDC83 (coiled-coil domain containing 83)
- MTUS2 (microtubule associated scaffold protein 2)
- SDK2 (sidekick cell adhesion molecule 2)
- NFRKB (nuclear factor related to kappaB binding protein)
- CSNK2A2 (casein kinase 2 alpha 2)
- ANK2 (ankyrin 2)
- MAP3K19 (mitogen-activated protein kinase kinase kinase 19)
- PTPRD (protein tyrosine phosphatase receptor type D)
- NCOA7 (nuclear receptor coactivator 7)
